COMPOUND 13A [PMID: 23639540]
Homo sapiens, DGIdb

Targets (7):
- KDR (kinase insert domain receptor): inhibitor; GuideToPharmacology
- TGFBR2 (transforming growth factor beta receptor 2): inhibitor; GuideToPharmacology
- BMPR1A (bone morphogenetic protein receptor type 1A): inhibitor; GuideToPharmacology
- BMPR1B (bone morphogenetic protein receptor type 1B): inhibitor; GuideToPharmacology
- BMPR2 (bone morphogenetic protein receptor type 2): inhibitor; GuideToPharmacology
- ACVRL1 (activin A receptor like type 1): inhibitor; GuideToPharmacology
- ACVR1 (activin A receptor type 1): inhibitor; GuideToPharmacology
